Set: LINC01077
Species: Homo sapiens
Database: Enrichr library lncHUB lncRNA Co-Expression
Set type: genes whose expression correlates most with the named gene across public RNA-seq samples
Resource: https://amp.pharm.mssm.edu/lnchub/

Genes (100):
- ACAD11 (acyl-CoA dehydrogenase family member 11)
- ADGRL4 (adhesion G protein-coupled receptor L4)
- ADSS1 (adenylosuccinate synthase 1)
- AGBL3 (AGBL carboxypeptidase 3)
- ALPK2 (alpha kinase 2)
- ANGPT2 (angiopoietin 2)
- ANGPTL4 (angiopoietin like 4)
- ANKRD33B (ankyrin repeat domain 33B)
- ANXA4 (annexin A4)
- ARHGAP42 (Rho GTPase activating protein 42)
- ASPA (aspartoacylase)
- BIVM (basic, immunoglobulin-like variable motif containing)
- BNIP3 (BCL2 interacting protein 3)
- BNIP3L (BCL2 interacting protein 3 like)
- CCDC146 (coiled-coil domain containing 146)
- CD70 (CD70 molecule)
- CDK18 (cyclin dependent kinase 18)
- CES4A (carboxylesterase 4A)
- CNDP2 (carnosine dipeptidase 2)
- COL23A1 (collagen type XXIII alpha 1 chain)
- COXFA4L2 (cytochrome c oxidase hypoxia associated subunit FA4L2)
- CUBN (cubilin)
- DAB2 (DAB adaptor protein 2)
- DLL4 (delta like canonical Notch ligand 4)
- EDN1 (endothelin 1)
- EGLN3 (egl-9 family hypoxia inducible factor 3)
- ENPEP (glutamyl aminopeptidase)
- ENPP2 (ectonucleotide pyrophosphatase/phosphodiesterase 2)
- ENPP3 (ectonucleotide pyrophosphatase/phosphodiesterase 3)
- ESM1 (endothelial cell specific molecule 1)
- EXOC3L2 (exocyst complex component 3 like 2)
- F8 (coagulation factor VIII)
- FAM13A (family with sequence similarity 13 member A)
- FAM149A (family with sequence similarity 149 member A)
- FBXL5 (F-box and leucine rich repeat protein 5)
- FBXO16 (F-box protein 16)
- FBXO17 (F-box protein 17)
- FLT1 (fms related receptor tyrosine kinase 1)
- FOXJ3 (forkhead box J3)
- GAL3ST1 (galactose-3-O-sulfotransferase 1)
- GALNT14 (polypeptide N-acetylgalactosaminyltransferase 14)
- GIT2 (GIT ArfGAP 2)
- GLRX (glutaredoxin)
- GPR4 (G protein-coupled receptor 4)
- GSG1L2 (GSG1 like 2)
- HAVCR1 (hepatitis A virus cellular receptor 1)
- HILPDA (hypoxia inducible lipid droplet associated)
- HPCAL1 (hippocalcin like 1)
- INSIG2 (insulin induced gene 2)
- INSR (insulin receptor)
- KRABD3 (KRAB domain containing 3)
- KSR1 (kinase suppressor of ras 1)
- LEPROTL1 (leptin receptor overlapping transcript like 1)
- MAP3K7CL (MAP3K7 C-terminal like)
- MYOCOS (myocilin opposite strand)
- NNMT (nicotinamide N-methyltransferase)
- NOL3 (nucleolar protein 3)
- NPHP3-ACAD11 (NPHP3-ACAD11 readthrough (NMD candidate))
- NRIP2 (nuclear receptor interacting protein 2)
- NRP1 (neuropilin 1)
- PECAM1 (platelet and endothelial cell adhesion molecule 1)
- PFKP (phosphofructokinase, platelet)
- PHKA2 (phosphorylase kinase regulatory subunit alpha 2)
- PLIN2 (perilipin 2)
- PNCK (pregnancy up-regulated nonubiquitous CaM kinase)
- POFUT4 (protein O-fucosyltransferase 4)
- PRKN (parkin RBR E3 ubiquitin protein ligase)
- RAB42 (RAB42, member RAS oncogene family)
- RBP5 (retinol binding protein 5)
- RHOBTB1 (Rho related BTB domain containing 1)
- RNASET2 (ribonuclease T2)
- SEC14L6 (SEC14 like lipid binding 6)
- SEMA5B (semaphorin 5B)
- SLC15A4 (solute carrier family 15 member 4)
- SLC16A12 (solute carrier family 16 member 12)
- SLC16A4 (solute carrier family 16 member 4)
- SLC22A2 (solute carrier family 22 member 2)
- SLC28A1 (solute carrier family 28 member 1)
- SLC2A5 (solute carrier family 2 member 5)
- SLC37A4 (solute carrier family 37 member 4)
- SLC39A14 (solute carrier family 39 member 14)
- SLC3A1 (solute carrier family 3 member 1)
- SLC6A13 (solute carrier family 6 member 13)
- SMPDL3A (sphingomyelin phosphodiesterase acid like 3A)
- SPAG4 (sperm associated antigen 4)
- SYNPO (synaptopodin)
- TAL2 (TAL bHLH transcription factor 2)
- TCN2 (transcobalamin 2)
- TLR3 (toll like receptor 3)
- TM4SF18 (transmembrane 4 L six family member 18)
- TMCC1 (transmembrane and coiled-coil domain family 1)
- TMEM140 (transmembrane protein 140)
- TMEM176A (transmembrane protein 176A)
- TMEM37 (transmembrane protein 37)
- TNIP1 (TNFAIP3 interacting protein 1)
- TSPAN12 (tetraspanin 12)
- UGT2A3 (UDP glucuronosyltransferase family 2 member A3)
- VCAM1 (vascular cell adhesion molecule 1)
- ZNF320 (zinc finger protein 320)
- ZNF395 (zinc finger protein 395)
